Increased Circulating Amylase Level MP:0008806
Mus musculus, Enrichr library MGI Mammalian Phenotype Level 4 2024

Set type: genes associated with a phenotype
Resource: http://www.informatics.jax.org/

Genes (87):
- Jmjd7 (jumonji domain containing 7)
- Pzp2 (PZP alpha-2-macroglobulin like 2)
- Slc25a10 (solute carrier family 25 (mitochondrial carrier, dicarboxylate transporter), member 10)
- Shmt1 (serine hydroxymethyltransferase 1 (soluble))
- Gnao1 (guanine nucleotide binding protein, alpha O)
- Arhgef18 (Rho/Rac guanine nucleotide exchange factor 18)
- Retreg3 (reticulophagy regulator family member 3)
- Itch (itchy, E3 ubiquitin protein ligase)
- Elovl6 (ELOVL fatty acid elongase 6)
- Tmem127 (transmembrane protein 127)
- Cadps2 (Ca2+-dependent activator protein for secretion 2)
- Vps13c (vacuolar protein sorting 13C)
- Xdh (xanthine dehydrogenase)
- Fgf22 (fibroblast growth factor 22)
- Cyb561 (cytochrome b-561)
- Barx2 (BarH-like homeobox 2)
- Ap4e1 (adaptor-related protein complex AP-4, epsilon 1)
- Bach2 (BTB and CNC homology, basic leucine zipper transcription factor 2)
- Pdzd8 (PDZ domain containing 8)
- Ncaph2 (non-SMC condensin II complex, subunit H2)
- Itsn1 (intersectin 1 (SH3 domain protein 1A))
- Firrm (FIGNL1 interacting regulator of recombination and mitosis)
- Ube2j1 (ubiquitin-conjugating enzyme E2J 1)
- Wfdc2 (WAP four-disulfide core domain 2)
- Cibar1 (CBY1 interacting BAR domain containing 1)
- Mllt3 (myeloid/lymphoid or mixed-lineage leukemia; translocated to, 3)
- Slc16a2 (solute carrier family 16 (monocarboxylic acid transporters), member 2)
- Cog6 (component of oligomeric golgi complex 6)
- Daam2 (dishevelled associated activator of morphogenesis 2)
- Rbpjl (recombination signal binding protein for immunoglobulin kappa J region-like)
- Neto2 (neuropilin (NRP) and tolloid (TLL)-like 2)
- Pak2 (p21 (RAC1) activated kinase 2)
- Tram2 (translocating chain-associating membrane protein 2)
- Ncf4 (neutrophil cytosolic factor 4)
- Zmym4 (zinc finger, MYM-type 4)
- Gatm (glycine amidinotransferase (L-arginine:glycine amidinotransferase))
- Chic2 (cysteine-rich hydrophobic domain 2)
- Pcsk9 (proprotein convertase subtilisin/kexin type 9)
- Pcsk2 (proprotein convertase subtilisin/kexin type 2)
- Susd6 (sushi domain containing 6)
- Alms1 (ALMS1, centrosome and basal body associated)
- Tmprss15 (transmembrane protease, serine 15)
- Snca (synuclein, alpha)
- Sik3 (SIK family kinase 3)
- Col4a5 (collagen, type IV, alpha 5)
- Rnf145 (ring finger protein 145)
- Ankhd1 (ankyrin repeat and KH domain containing 1)
- Chaf1b (chromatin assembly factor 1, subunit B)
- Pax5 (paired box 5)
- Slc29a3 (solute carrier family 29 (nucleoside transporters), member 3)
- Gba1 (glucosylceramidase beta 1)
- Cd1d1 (CD1d1 antigen)
- Cib3 (calcium and integrin binding family member 3)
- Glra2 (glycine receptor, alpha 2 subunit)
- Phyh (phytanoyl-CoA hydroxylase)
- Herc1 (HECT and RLD domain containing E3 ubiquitin protein ligase family member 1)
- Emcn (endomucin)
- Rnf157 (ring finger protein 157)
- Scn4a (sodium channel, voltage-gated, type IV, alpha)
- Adgrg5 (adhesion G protein-coupled receptor G5)
- Mphosph9 (M-phase phosphoprotein 9)
- Cpa1 (carboxypeptidase A1, pancreatic)
- Cbx6 (chromobox 6)
- Pfn1 (profilin 1)
- Kctd1 (potassium channel tetramerisation domain containing 1)
- Gosr2 (golgi SNAP receptor complex member 2)
- Lrba (LPS-responsive beige-like anchor)
- Abcb4 (ATP-binding cassette, sub-family B member 4)
- Atp5mk (ATP synthase membrane subunit k)
- Nrxn1 (neurexin I)
- Man2a1 (mannosidase 2, alpha 1)
- Gja8 (gap junction protein, alpha 8)
- Gria1 (glutamate receptor, ionotropic, AMPA1 (alpha 1))
- Kcnj6 (potassium inwardly-rectifying channel, subfamily J, member 6)
- Agl (amylo-1,6-glucosidase, 4-alpha-glucanotransferase)
- Rap1gap (Rap1 GTPase-activating protein)
- Prdm4 (PR domain containing 4)
- Daam1 (dishevelled associated activator of morphogenesis 1)
- Sidt2 (SID1 transmembrane family, member 2)
- Aqp1 (aquaporin 1)
- Zfp341 (zinc finger protein 341)
- Ide (insulin degrading enzyme)
- Cant1 (calcium activated nucleotidase 1)
- Prrt2 (proline-rich transmembrane protein 2)
- Abcb11 (ATP-binding cassette, sub-family B member 11)
- Lepr (leptin receptor)
- Ccpg1 (cell cycle progression 1)
